Gene set: BECN1
Species: Homo sapiens
Database: Harmonizome dataset MSigDB Cancer Gene Co-expression Modules
Description: beclin 1, autophagy related. Beclin-1 participates in the regulation of autophagy and has an important role in development, tumorigenesis, and neurodegeneration (Zhong et al., 2009 [PubMed 19270693]).[supplied by OMIM, Jul 2010] (NCBI Entrez Gene Database, 8678)
Link: http://www.broadinstitute.org/gsea/msigdb/cards/MORF_BECN1
Set type: co-expressed gene
Association: gene-gene associations by co-expression of genes across collections of microarray samples
Measurement: gene expression by microarray or RNA-seq

Genes (167):
AAMP, ADRB3, ANXA11, AQP2, ARF1, ARHGDIA, ARHGEF1, ARL2BP, ATG9A, ATP5MC1, ATP5PB, ATP6V0B, ATP6V1F, B4GALT3, BAG1, BCAT2, BCLAF1, BECN1, BLTP1, BRD3, BRD8, C1D, CALM2, CAPZA1, CAPZA2,
CAPZB, CASC3, CCNI, CHKB, CHMP1A, CHUK, CMTR1, CNOT2, CSNK1D, CTNNB1, CUL4B, CYB5R3, CYTH2, DAZAP2, DCTN3, DDB1, DEDD, DENND4A, DGCR6, DNAJC13, DNAJC7, DNAJC8, DRG2, DTX2P1-UPK3BP1-PMS2P11, EIF4H,
ERCC1, ESD, ESS2, FANCC, FCGR2B, FRG1, FUS, GCGR, GPER1, GRM4, GSTZ1, H3-3A, HNRNPH2, HNRNPK, HNRNPM, HTT, IDUA, IK, IKBKE, ILF2, JAK1, KLC1, KRAS, LASP1, MAN2C1,
MAPK3, MAPRE1, MCM3AP, MIEF1, MKRN1, MORC3, MPP2, MTX1, MYH9, NAP1L4, NDUFA12, NEFL, NELFB, NQO2, NT5C2, NUBP1, NUDT3, NUP188, OXA1L, PARN, PCK2, PGK1, PHF21A, PLIN3, PLK1,
PNMT, POLR2A, PPP2CA, PPP2R5A, PRKAG1, PRKCSH, PRKRA, PSMB6, PSMD6, RAB1A, RABAC1, RABGGTA, RASSF7, RBM3, RENBP, RING1, RNPS1, RPLP2, RPN2, RSU1, SARAF, SDHC, SEC61B, SERINC1, SFSWAP,
SH2B1, SKP1, SLC25A3, SLC2A4, SMAD2, SMC5, SMG7, SP2, SPRN, SRRT, SRSF4, SUMO2, SUN2, TAF9, TAX1BP1, TBCB, TBCC, TERF2IP, TIAL1, TIMM17A, TLK2, TMEM59, TMSB10, TP53BP1, TPR,
TTC1, TUBGCP2, UBAP2L, UBC, UBE2D3, UBN1, UFD1, UPF1, USP7, VPS26C, VPS72, WHR1, YWHAH, ZBED1, ZC3H15, ZNF8, ZNHIT3
